# autosomal dominant intellectual developmental disorder 72

Organism: Drosophila melanogaster
Source: Alliance of Genome Resources disease annotations
Evidence codes: IEA electronic annotation

An autosomal dominant intellectual developmental disorder characterized by developmental delay, predominant speech delay, autistic or attention-deficit/hyperactivity disorder features, overfriendliness, generalized hypotonia, overweight/obesity, and dysmorphic features that has material basis in heterozygous mutation in the SRRM2 gene on chromosome 16p13.

Associated genes (1):
- Srrm234 (Serine-arginine repetitive matrix 2/3/4): implicated via orthology, IEA based on SRRM2 (Hsa)

Identifier: DOID:0061045
Synonyms: intellectual developmental disorder, autosomal dominant 72; MRD72
Parent terms: is a autosomal dominant intellectual developmental disorder
